Structure: Gr43a neuron of adult labral sensillum 7
Species: Drosophila melanogaster
Database: Alliance of Genome Resources curated wild-type expression
Description: Chemosensory neuron that has a dendrite in sensillum 7 of the adult labral sense organ and expresses Gustatory receptor 43a and other sweet taste receptors. It responds to a variety of sugars and promotes feeding. There are two (bilateral) pairs of these neurons.
Identifier: FBbt:00048038
Parent terms: is a sweet taste neuron of adult labral sensillum 7

Genes expressed here (1):
- Gr43a (Gustatory receptor 43a): (adult stage, in situ reporter) PMID:34912123
